Organism: Danio rerio
Source: FishEnrichr library KEGG 2019
Set type: genes taking part in a curated pathway

Genes (56):
- ihhb (Indian hedgehog signaling molecule b)
- fbxw11a (F-box and WD repeat domain containing 11a)
- cul3a (cullin 3a)
- csnk1g2a (casein kinase 1, gamma 2a)
- gli2a (GLI family zinc finger 2a)
- prkacba (protein kinase, cAMP-dependent, catalytic, beta a)
- csnk1e (casein kinase 1, epsilon)
- csnk1da (casein kinase 1, delta a)
- spop (speckle type BTB/POZ protein)
- cdon (cell adhesion associated, oncogene regulated)
- csnk1g2b (casein kinase 1, gamma 2b)
- smurf1 (SMAD specific E3 ubiquitin protein ligase 1)
- spopla (speckle type BTB/POZ protein like a)
- shha (sonic hedgehog signaling molecule a)
- gas1b (growth arrest specific 1b)
- cul1b (cullin 1b)
- gpr161a (G protein-coupled receptor 161a)
- prkacbb (protein kinase, cAMP-dependent, catalytic, beta b)
- cul1a (cullin 1a)
- sufu (suppressor of fused homolog (Drosophila))
- kif7 (kinesin family member 7)
- ptch2 (patched 2)
- ptch1 (patched 1)
- gsk3ba (glycogen synthase kinase 3 beta, genome duplicate a)
- kif3a (kinesin family member 3A)
- gpr161b (G protein-coupled receptor 161b)
- ccnd1 (cyclin D1)
- gli2b (GLI family zinc finger 2b)
- smo (smoothened, frizzled class receptor)
- bcl2a (BCL2 apoptosis regulator a)
- cul3b (cullin 3b)
- boc (BOC cell adhesion associated, oncogene regulated)
- bcl2b (BCL2 apoptosis regulator b)
- prkacaa (protein kinase, cAMP-dependent, catalytic, alpha, genome duplicate a)
- grk3 (G protein-coupled receptor kinase 3)
- hhip (hedgehog interacting protein)
- gli3 (GLI family zinc finger 3)
- arrb2b (arrestin, beta 2b)
- shhb (sonic hedgehog signaling molecule b)
- csnk1a1 (casein kinase 1, alpha 1)
- gli1 (GLI family zinc finger 1)
- csnk1db (casein kinase 1, delta b)
- dhh (desert hedgehog signaling molecule)
- ihha (Indian hedgehog signaling molecule a)
- arrb2a (arrestin, beta 2a)
- prkacab (protein kinase, cAMP-dependent, catalytic, alpha, genome duplicate b)
- arrb1 (arrestin, beta 1)
- lrp2a (low density lipoprotein receptor-related protein 2a)
- arr3b (arrestin 3b, retinal (X-arrestin))
- arr3a (arrestin 3a, retinal (X-arrestin))
- ccnd2a (cyclin D2, a)
- smurf2 (SMAD specific E3 ubiquitin protein ligase 2)
- fbxw11b (F-box and WD repeat domain containing 11b)
- gas1a (growth arrest specific 1a)
- csnk1g1 (casein kinase 1, gamma 1)
- gsk3aa (glycogen synthase kinase 3 alpha a)

Set: Hedgehog signaling pathway
